Organism: Mus musculus
Source: Enrichr library MGI Mammalian Phenotype 2017
Set type: genes associated with a phenotype

Genes (14):
Adamts20, Eif3c, Ercc2, Ets1, Gpc3, Kit, Kitl, Lmx1a, Mcoln3, Mitf, Myo10, Pax3, Pax6, Rpl24

Gene set: MP:0002938 white spotting
